# synaptic signaling (GO:0099536)

Organism: Danio rerio
Source: FishEnrichr library GO Biological Process GeneRIF
Set type: genes linked to the term through PubMed papers that mention both

Genes (10):
dlg4b, il4, kctd13, ndrg4, nsfa, psen1, rapsn, slc1a2b, snap25a, stat6
